# norepinephrine biosynthetic pathway

Organism: Rattus norvegicus
Source: Rat Genome Database Pathway Ontology annotations
Evidence codes: IDA direct assay; ISO sequence orthology

Those metabolic reactions involved in the biosynthesis of norepinephrine. Norepinephrine is primarily synthesized in sympathetic neurons in response to stresses such as cold or pain.

Genes annotated directly (5):
- Dbh (dopamine beta-hydroxylase): ISO PMID:19342614
- Ddc (dopa decarboxylase): ISO PMID:19342614
- Qdpr (quinoid dihydropteridine reductase): ISO PMID:19342614
- Slc18a2 (solute carrier family 18 member A2): IDA PMID:19903816
- Th (tyrosine hydroxylase): ISO PMID:19342614

Identifier: PW:0000804
Parent terms: is a norepinephrine metabolic pathway; is a catecholamine biosynthetic pathway
